Set: TG(24:1(15Z)/18:4(6Z,9Z,12Z,15Z)/20:5(5Z,8Z,11Z,14Z,17Z))
Species: Homo sapiens
Database: Harmonizome dataset HMDB Metabolites of Enzymes
Link: http://www.hmdb.ca/metabolites/HMDB52313
Set type: metabolite
Association: protein-metabolite associations by manual literature curation
Measurement: association by literature curation

Genes (34):
APOA1, APOA4, APOA5, APOB, APOC3, APOE, CD36, CEL, CES1, CETP, CPT1A, CPT1B, CPT2, DGAT1, DGAT2, LIPA, LIPC, LIPE, LIPF, LIPG, LPL, MGLL, MOGAT1, MOGAT2, MOGAT3,
MTTP, P4HB, PLB1, PNLIP, PNLIPRP1, PNLIPRP2, PNPLA3, PNPLA4, SLC27A1
